Organism: Homo sapiens
Source: MSigDB 2026.2.Hs, GO molecular function

Members (118):
VCAN, PLEK, MGAT5, PPP1R15B, CRY2, PPP1R9B, PPP6R2, PPP2R5E, PPP2R5C, WBP11, PPP2R3A, PPP1R10, CALM2, PPP2R5B, TPRN, PPP4R3B, PRR3, PHACTR4, PPP2R5A, PABIR3, PPP2R2D, PPME1, PPP1R2C, PPP1R26, TRIR,
MTMR12, SAG, TIPRL, RCAN1, PPP1R16A, SIRPA, PPP1R2P1, PPP1R1A, CNEP1R1, IGFBP3, FRS2, PPP1R8, PPP1R1B, HSP90B1, MYOZ1, YWHAB, LMTK2, B3GAT3, ANKRD28, CD33, PPP1R12A, PPP6R1, BOD1, PPP1R2, PPP1R14C,
PPP1R7, PPP1R1C, PPP4R2, SBF2, IGBP1C, AMBRA1, PPP2R1A, PABIR2, CTNND1, CALM1, STYXL1, PPP1R14B, PPP2R2B, PPP2R1B, EIF2AK2, PPP1R2B, ITGA1, PPP1R16B, RCAN3, SHOC2, URI1, PPP1R3B, PABIR1, PTN, GNA12,
ANKLE2, TESC, PPP1R14A, ENSA, ANP32E, PPP1R15A, YWHAE, PPP1R11, HSP90AB1, CIP2A, PPP6R3, VRK3, STYX, PPP2R2C, PPP1R14D, SET, PPP1R12C, ARPP19, DMPK, PPP4R3C, PPP1R12B, PPP1R17, ZEB2, CABIN1, CDCA2,
PPP4R1, RCAN2, PPP4R4, PPP2R5D, PPP3R2, BMP2, PPP3R1, PPP2R2A, PTPA, LGALS3, CALM3, PPP4R3A, PPP2R3B, MTMR9, IGBP1, GTF2F1, BMP2K, SLC39A10

Set: GOMF_PHOSPHATASE_REGULATOR_ACTIVITY
phosphatase regulator activity
Exact source: GO:0019208
